Set: Abnormal Superior Colliculus Morphology MP:0000904
Species: Mus musculus
Database: Enrichr library MGI Mammalian Phenotype Level 4 2024
Set type: genes associated with a phenotype
Resource: http://www.informatics.jax.org/

Genes (13):
Gli3, Lmx1b, Chrnb2, Tenm2, Fkrp, Cd247, Tal2, Pomgnt1, Ngfr, Pou4f2, Ireb2, Vac14, Strbp
